FAM25A (Homo sapiens): relations recorded in curated interaction databases

FAM25A interacts with ARMC10 (BioGRID) [PMID 32296183]; ARMCX3 (BioGRID) [PMID 32296183]; CCR1 (BioGRID) [PMID 33961781]; COX16 (BioGRID) [PMID 32296183]; GPD1 (BioGRID) [PMID 32296183]; IGLL1 (BioGRID) [PMID 32296183]; KLHL35 (BioGRID) [PMID 32296183]; LCN1 (BioGRID) [PMID 32296183]; LCN2 (BioGRID) [PMID 32296183]; MIEF1 (BioGRID) [PMID 32296183]; MIEF2 (BioGRID) [PMID 32296183]; PPIC (BioGRID) [PMID 32296183]; PPIF (BioGRID) [PMID 32296183]; S100A6 (BioGRID) [PMID 32296183]; SNX1 (BioGRID) [PMID 32296183]; TDRKH (BioGRID) [PMID 32296183]; TOMM20L (BioGRID) [PMID 32296183]; TTPA (BioGRID) [PMID 32296183]; ZFAND3 (BioGRID) [PMID 32296183].